Organism: Rattus norvegicus
Source: Gene Ontology annotations
Aspect: molecular function
Evidence codes: IBA biological aspect of ancestor; IEA electronic annotation; ISO sequence orthology

Genes annotated directly (1):
- Tpk1 (thiamin pyrophosphokinase 1): enables, IEA; IBA; ISO

GO term: thiamine diphosphokinase activity
Catalysis of the reaction: ATP + thiamine = AMP + thiamine diphosphate.
Identifier: GO:0004788
Synonyms: thiamin diphosphokinase activity; thiamin pyrophosphokinase activity; thiamine pyrophosphokinase activity
Parent terms: is a diphosphotransferase activity
